Organism: Homo sapiens
Source: miEAA, MNDR precursor

microRNAs (419):
hsa-let-7b, hsa-let-7c, hsa-let-7d, hsa-let-7e, hsa-let-7g, hsa-let-7i, hsa-mir-100, hsa-mir-106a, hsa-mir-106b, hsa-mir-107, hsa-mir-10a, hsa-mir-10b, hsa-mir-1179, hsa-mir-1180, hsa-mir-1181, hsa-mir-1183, hsa-mir-1202, hsa-mir-1207, hsa-mir-122, hsa-mir-1224, hsa-mir-1227, hsa-mir-1228, hsa-mir-1229, hsa-mir-1231, hsa-mir-1234,
hsa-mir-1236, hsa-mir-1245a, hsa-mir-1245b, hsa-mir-1246, hsa-mir-1247, hsa-mir-1249, hsa-mir-1256, hsa-mir-1258, hsa-mir-125a, hsa-mir-125b-1, hsa-mir-125b-2, hsa-mir-126, hsa-mir-1260a, hsa-mir-1266, hsa-mir-127, hsa-mir-1271, hsa-mir-1273c, hsa-mir-1275, hsa-mir-1286, hsa-mir-1287, hsa-mir-1290, hsa-mir-1293, hsa-mir-1296, hsa-mir-1297, hsa-mir-1299,
hsa-mir-1301, hsa-mir-1303, hsa-mir-1305, hsa-mir-130a, hsa-mir-130b, hsa-mir-132, hsa-mir-1322, hsa-mir-1323, hsa-mir-134, hsa-mir-135b, hsa-mir-136, hsa-mir-137, hsa-mir-139, hsa-mir-140, hsa-mir-141, hsa-mir-142, hsa-mir-143, hsa-mir-144, hsa-mir-145, hsa-mir-1469, hsa-mir-146a, hsa-mir-146b, hsa-mir-1471, hsa-mir-147a, hsa-mir-147b,
hsa-mir-148a, hsa-mir-148b, hsa-mir-149, hsa-mir-150, hsa-mir-151a, hsa-mir-151b, hsa-mir-152, hsa-mir-154, hsa-mir-155, hsa-mir-15a, hsa-mir-15b, hsa-mir-17, hsa-mir-181a-2, hsa-mir-181c, hsa-mir-181d, hsa-mir-182, hsa-mir-1827, hsa-mir-183, hsa-mir-184, hsa-mir-185, hsa-mir-186, hsa-mir-187, hsa-mir-188, hsa-mir-18a, hsa-mir-18b,
hsa-mir-1909, hsa-mir-190a, hsa-mir-190b, hsa-mir-191, hsa-mir-1915, hsa-mir-192, hsa-mir-193a, hsa-mir-193b, hsa-mir-195, hsa-mir-196b, hsa-mir-197, hsa-mir-198, hsa-mir-199b, hsa-mir-19a, hsa-mir-19b-1, hsa-mir-200a, hsa-mir-200b, hsa-mir-200c, hsa-mir-202, hsa-mir-204, hsa-mir-205, hsa-mir-206, hsa-mir-208a, hsa-mir-208b, hsa-mir-20a,
hsa-mir-20b, hsa-mir-21, hsa-mir-210, hsa-mir-211, hsa-mir-2110, hsa-mir-212, hsa-mir-214, hsa-mir-215, hsa-mir-216a, hsa-mir-216b, hsa-mir-217, hsa-mir-22, hsa-mir-221, hsa-mir-222, hsa-mir-223, hsa-mir-224, hsa-mir-2355, hsa-mir-23a, hsa-mir-23b, hsa-mir-25, hsa-mir-26b, hsa-mir-27a, hsa-mir-27b, hsa-mir-28, hsa-mir-2861,
hsa-mir-296, hsa-mir-297, hsa-mir-298, hsa-mir-299, hsa-mir-29a, hsa-mir-29c, hsa-mir-300, hsa-mir-301a, hsa-mir-301b, hsa-mir-302a, hsa-mir-302b, hsa-mir-302c, hsa-mir-302d, hsa-mir-302e, hsa-mir-302f, hsa-mir-30a, hsa-mir-30b, hsa-mir-30d, hsa-mir-30e, hsa-mir-31, hsa-mir-3148, hsa-mir-3151, hsa-mir-3163, hsa-mir-3186, hsa-mir-3196,
hsa-mir-32, hsa-mir-320a, hsa-mir-320e, hsa-mir-323a, hsa-mir-323b, hsa-mir-324, hsa-mir-325, hsa-mir-326, hsa-mir-328, hsa-mir-330, hsa-mir-331, hsa-mir-335, hsa-mir-337, hsa-mir-338, hsa-mir-339, hsa-mir-33a, hsa-mir-33b, hsa-mir-340, hsa-mir-342, hsa-mir-345, hsa-mir-346, hsa-mir-34a, hsa-mir-34b, hsa-mir-34c, hsa-mir-361,
hsa-mir-362, hsa-mir-363, hsa-mir-365a, hsa-mir-365b, hsa-mir-367, hsa-mir-369, hsa-mir-370, hsa-mir-371a, hsa-mir-372, hsa-mir-373, hsa-mir-374a, hsa-mir-374b, hsa-mir-375, hsa-mir-376b, hsa-mir-376c, hsa-mir-377, hsa-mir-378a, hsa-mir-378b, hsa-mir-378c, hsa-mir-378e, hsa-mir-378f, hsa-mir-378g, hsa-mir-378h, hsa-mir-378i, hsa-mir-379,
hsa-mir-381, hsa-mir-382, hsa-mir-383, hsa-mir-384, hsa-mir-3940, hsa-mir-409, hsa-mir-410, hsa-mir-411, hsa-mir-421, hsa-mir-422a, hsa-mir-423, hsa-mir-424, hsa-mir-425, hsa-mir-4257, hsa-mir-429, hsa-mir-4306, hsa-mir-431, hsa-mir-432, hsa-mir-433, hsa-mir-448, hsa-mir-449a, hsa-mir-449b, hsa-mir-449c, hsa-mir-450b, hsa-mir-451a,
hsa-mir-451b, hsa-mir-452, hsa-mir-454, hsa-mir-455, hsa-mir-483, hsa-mir-484, hsa-mir-485, hsa-mir-487a, hsa-mir-487b, hsa-mir-488, hsa-mir-489, hsa-mir-490, hsa-mir-491, hsa-mir-492, hsa-mir-493, hsa-mir-494, hsa-mir-495, hsa-mir-497, hsa-mir-498, hsa-mir-499a, hsa-mir-499b, hsa-mir-500a, hsa-mir-500b, hsa-mir-501, hsa-mir-502,
hsa-mir-503, hsa-mir-504, hsa-mir-505, hsa-mir-506, hsa-mir-507, hsa-mir-508, hsa-mir-510, hsa-mir-511, hsa-mir-513b, hsa-mir-513c, hsa-mir-517a, hsa-mir-517c, hsa-mir-518b, hsa-mir-518c, hsa-mir-518e, hsa-mir-518f, hsa-mir-519b, hsa-mir-519c, hsa-mir-519d, hsa-mir-519e, hsa-mir-520a, hsa-mir-520b, hsa-mir-520c, hsa-mir-520d, hsa-mir-520e,
hsa-mir-520f, hsa-mir-520g, hsa-mir-520h, hsa-mir-522, hsa-mir-523, hsa-mir-524, hsa-mir-525, hsa-mir-526b, hsa-mir-527, hsa-mir-532, hsa-mir-539, hsa-mir-542, hsa-mir-544a, hsa-mir-544b, hsa-mir-545, hsa-mir-548b, hsa-mir-548c, hsa-mir-551a, hsa-mir-552, hsa-mir-557, hsa-mir-561, hsa-mir-564, hsa-mir-567, hsa-mir-569, hsa-mir-570,
hsa-mir-571, hsa-mir-572, hsa-mir-574, hsa-mir-575, hsa-mir-577, hsa-mir-582, hsa-mir-583, hsa-mir-584, hsa-mir-589, hsa-mir-590, hsa-mir-591, hsa-mir-592, hsa-mir-593, hsa-mir-595, hsa-mir-596, hsa-mir-598, hsa-mir-599, hsa-mir-600, hsa-mir-601, hsa-mir-602, hsa-mir-603, hsa-mir-605, hsa-mir-608, hsa-mir-610, hsa-mir-611,
hsa-mir-612, hsa-mir-614, hsa-mir-615, hsa-mir-616, hsa-mir-617, hsa-mir-619, hsa-mir-621, hsa-mir-622, hsa-mir-624, hsa-mir-625, hsa-mir-627, hsa-mir-628, hsa-mir-629, hsa-mir-630, hsa-mir-632, hsa-mir-633, hsa-mir-635, hsa-mir-636, hsa-mir-637, hsa-mir-638, hsa-mir-640, hsa-mir-641, hsa-mir-642a, hsa-mir-642b, hsa-mir-646,
hsa-mir-647, hsa-mir-648, hsa-mir-650, hsa-mir-652, hsa-mir-654, hsa-mir-655, hsa-mir-657, hsa-mir-658, hsa-mir-659, hsa-mir-660, hsa-mir-661, hsa-mir-662, hsa-mir-663a, hsa-mir-663b, hsa-mir-668, hsa-mir-671, hsa-mir-675, hsa-mir-708, hsa-mir-711, hsa-mir-718, hsa-mir-744, hsa-mir-758, hsa-mir-760, hsa-mir-765, hsa-mir-766,
hsa-mir-767, hsa-mir-769, hsa-mir-873, hsa-mir-874, hsa-mir-885, hsa-mir-922, hsa-mir-92a-1, hsa-mir-92b, hsa-mir-93, hsa-mir-933, hsa-mir-935, hsa-mir-938, hsa-mir-942, hsa-mir-944, hsa-mir-95, hsa-mir-96, hsa-mir-98, hsa-mir-99a, hsa-mir-99b

microRNA set: Leukemia b-cell
